Gastric Ulcer
Homo sapiens, Harmonizome dataset DisGeNET Gene-Disease Associations

A peptic ulcer of the gastric mucosa. (BRENDA Tissue and Enzyme Source Ontology, BTO_0002990)

Link: https://www.disgenet.org/browser/0/1/0/C0038358
Set type: disease
Association: gene-disease associations curated from genetic association studies
Measurement: genetic association by data aggregation from genome-wide association and other genetic association studies

Genes (132):
ITGAX IL1A HGF KLK1 CISD2 EGF FN1 ADM MMP3 INS IL11 BDKRB2 ANGPT2 IL1RN MAPK3 ADAM17 CYP2C9 PTGS1 NOS2 CFTR PGC SERPINE1 GAL FAS PTGS2
CXCL8 PTGER1 TNF IDUA EDN1 TLR1 PSCA SOD1 VIP SDC1 ACTB TIMP1 CAT TEK PLA2G4A TERT FASLG CCK MGLL FUT4 ACE VCAM1 GH1 RBM45 VEGFA
CASP3 MUC6 PPARG F3 GPX1 HLA-DPB1 JAG1 LEP HSPA9 MLN MMP7 MMP13 HIF1A ABCB6 IL6 CXCL12 NOS3 IL1B FOXO4 MAPK1 PLG F13A1 TFF2 CYP2C19 HMGB1
IAPP MMP2 GHRL TAC1 SERPINB2 BCL2 HID1 ANXA1 IL23A DMC1 IFNG HLA-DRB1 IL17A NFE2L2 IL2 MMP9 TFF1 LGALS1 MT-CO2 MT-CO1 ANGPT1 HNMT HLA-DPA1 BDKRB1 GSTM1
ADRB3 PLAU EPO POTEF COL18A1 SOD2 MUC5AC S100A8 NRG1 AGT BAD BCL2L1 EFNA5 SRF GABPA TLR2 LOC105371045 ERGIC1 MET GAST OXT ARID1B TGFA VGF WFS1
TGFB1 IGF1 KDR NUCB2 HRH3 SST OXTR
